Organism: Homo sapiens
Source: Harmonizome dataset GO Biological Process Annotations 2015
Set type: biological process

Genes (126):
ALAD, ALAS1, MTHFD2, ELOVL7, ACSS2, ANK1, GCH1, SLC25A39, NADSYN1, PDSS2, MAT1A, GCDH, PPCS, ALAS2, MOCOS, FASN, ACSS1, ELOVL1, NMNAT2, ELOVL2, MOCS1, COX10, PDHB, SLC25A1, FDXR,
SUCLA2, COQ4, HSD17B12, DCAKD, COQ7, MOCS3, GPHN, ELOVL3, PDHA1, DHFR2, COASY, MAT2B, NAMPT, TSPO, MTHFD2L, ATP5IF1, TPK1, AFMID, HAAO, GART, MLYCD, MTHFD1, KMO, TMEM14C, HMBS,
KYNU, PNP, COQ9, PDSS1, FECH, ELOVL4, FXN, ATIC, MTHFD1L, NMNAT3, UBIAD1, FPGS, ACSL5, SPTB, NIF3L1, COQ6, NADK2, PCBD1, PCBD2, CYP4F2, CYP4F12, PANK4, BDH2, ACSL4, SPR,
COQ5, UROS, NADK, MOCS2, ACLY, DHFR, PANK3, ME1, NMRK1, MAT2A, ACSL6, ACACB, PANK2, COQ3, ASPDH, SLC11A2, NAPRT, COQ8A, ELOVL5, SLC25A38, NMNAT1, QDPR, PPCDC, RFK, UROD,
COQ2, PPOX, NFE2L1, LIAS, IREB2, QPRT, ACOT7, LIPT2, PNPO, PDXK, PTS, ACACA, FLAD1, TECR, SPTA1, ACSL1, ELOVL6, COX15, RSAD1, CPOX, PANK1, IBA57, SLC25A16, NFS1, ABCB6,
NMRK2

Gene set: cofactor biosynthetic process
The chemical reactions and pathways resulting in the formation of a cofactor, a substance that is required for the activity of an enzyme or other protein. (Gene Ontology, GO_0051188)
Link: http://amigo.geneontology.org/amigo/term/GO:0051188
